Organism: Canis lupus familiaris
Source: Gene Ontology annotations
Aspect: biological process
Evidence codes: IBA biological aspect of ancestor; IEA electronic annotation

Genes annotated directly (5):
- CLP1 (cleavage factor polyribonucleotide kinase subunit 1): involved in, IBA; IEA
- RTRAF (RNA transcription, translation and transport factor): involved in, IBA
- TRPT1 (tRNA phosphotransferase 1): involved in, IBA; IEA
- TSLIG1 (tRNA splicing ligase complex subunit 1): involved in, IBA; IEA
- RTCB (RNA 2',3'-cyclic phosphate and 5'-OH ligase): involved in, IEA; IBA

Genes annotated directly: involved in, IEA (4):
- DDX1 (DEAD-box helicase 1)
- TSEN2 (tRNA splicing endonuclease subunit 2)
- TSEN15 (tRNA splicing endonuclease subunit 15)
- TSEN34 (tRNA splicing endonuclease subunit 34)

Further genes annotated to more specific terms (2):
PYROXD1, TSEN54

GO term: tRNA splicing, via endonucleolytic cleavage and ligation
Splicing of tRNA substrates via recognition of the folded RNA structure that brings the 5' and 3' splice sites into proximity and cleavage of the RNA at both the 3' and 5' splice sites by an endonucleolytic mechanism, followed by ligation of the exons.
Identifier: GO:0006388
Parent terms: is a RNA splicing, via endonucleolytic cleavage and ligation; is a tRNA processing
Child terms with annotated genes: tRNA-type intron splice site recognition and cleavage (4); tRNA exon ligation (2)
